cellular response to ethanol
Homo sapiens, miEAA, miRPathDB GO Biological process mature

microRNAs (9):
- hsa-miR-29b-3p
- hsa-miR-96-5p
- hsa-miR-200b-3p
- hsa-miR-200c-3p
- hsa-miR-205-5p
- hsa-miR-29a-3p
- hsa-miR-26a-5p
- hsa-miR-182-5p
- hsa-miR-429
